Organism: Saccharomyces cerevisiae S288C
Source: Alliance of Genome Resources disease annotations
Further genes annotated only to more specific terms: 684
Evidence codes: IEA electronic annotation

Associated genes (1):
- KEX2 (kexin KEX2): implicated via orthology, IEA based on Pcsk1 (Mmu)

Disease: endocrine system disease
A disease of anatomical entity that is located in endocrine glands which secretes a type of hormone directly into the bloodstream to regulate the body.
Identifier: DOID:28
Synonyms: diseases of endocrine system; DISORDER OF ENDOCRINE SYSTEM; endocrine disease; endocrine diseases; endocrine system diseases
Parent terms: is a disease of anatomical entity
Child terms with annotated genes: autoimmune disease of endocrine system (38); endocrine-cerebro-osteodysplasia syndrome (1); proprotein convertase 1/3 deficiency (1); alopecia, neurologic defects, and endocrinopathy syndrome (1); parathyroid gland disease (28); gonadal disease (156); pancreas disease (169); liver disease (337); thyroid gland disease (72); pituitary gland disease (23); thymus gland disease (1); Dwarfism (37); Endocrine Gland Neoplasms (285); Endocrine Bone Diseases (12); diabetes mellitus (280); adrenal gland disease (21)
